# hsa-miR-555

Organism: Homo sapiens
Source: Harmonizome dataset TargetScan Predicted Conserved microRNA Targets
Set type: microRNA
Association: target gene-microRNA associations predicted using conserved miRNA seed sequences
Measurement: association by computational motif search

microRNA 555. microRNAs (miRNAs) are short (20-24 nt) non-coding RNAs that are involved in post-transcriptional regulation of gene expression in multicellular organisms by affecting both the stability and translation of mRNAs. miRNAs are transcribed by RNA polymerase II as part of capped and polyadenylated primary transcripts (pri-miRNAs) that can be either protein-coding or non-coding. The primary transcript is cleaved by the Drosha ribonuclease III enzyme to produce an approximately 70-nt stem-loop precursor miRNA (pre-miRNA), which is further cleaved by the cytoplasmic Dicer ribonuclease to generate the mature miRNA and antisense miRNA star (miRNA*) products. The mature miRNA is incorporated into a RNA-induced silencing complex (RISC), which recognizes target mRNAs through imperfect base pairing with the miRNA and most commonly results in translational inhibition or destabilization of the target mRNA. The RefSeq represents the predicted microRNA stem-loop. [provided by RefSeq, Sep 2009] (NCBI Entrez Gene Database, 693140)

Genes (82):
- FA2H (fatty acid 2-hydroxylase)
- EFCAB14 (EF-hand calcium binding domain 14)
- ARFGEF1 (ARF guanine nucleotide exchange factor 1)
- MGA (MAX dimerization protein MGA)
- UBAP2L (ubiquitin associated protein 2 like)
- WDR26 (WD repeat domain 26)
- SNX9 (sorting nexin 9)
- ST3GAL3 (ST3 beta-galactoside alpha-2,3-sialyltransferase 3)
- NLK (nemo like kinase)
- ZNF322 (zinc finger protein 322)
- FAM110A (family with sequence similarity 110 member A)
- CDYL (chromodomain Y like)
- ARMH3 (armadillo like helical domain containing 3)
- SEM1 (SEM1 26S proteasome subunit)
- GDE1 (glycerophosphodiester phosphodiesterase 1)
- FRMD4A (FERM domain containing 4A)
- HNRNPC (heterogeneous nuclear ribonucleoprotein C)
- CXCL17 (C-X-C motif chemokine ligand 17)
- SYT6 (synaptotagmin 6)
- AHCYL2 (adenosylhomocysteinase like 2)
- INF2 (inverted formin 2)
- LONRF2 (LON peptidase N-terminal domain and ring finger 2)
- FAM53C (family with sequence similarity 53 member C)
- TMEM41A (transmembrane protein 41A)
- ATXN1L (ataxin 1 like)
- BCL2 (BCL2 apoptosis regulator)
- FOXO3 (forkhead box O3)
- SOX5 (SRY-box transcription factor 5)
- AMMECR1 (AMMECR nuclear protein 1)
- MACROD2 (mono-ADP ribosylhydrolase 2)
- UBXN7 (UBX domain protein 7)
- SEPTIN11 (septin 11)
- CLCN5 (Cl-/H+ antiporter 5)
- CCSER2 (coiled-coil serine rich protein 2)
- ZFTA (zinc finger translocation associated)
- SP1 (Sp1 transcription factor)
- SRGAP1 (SLIT-ROBO Rho GTPase activating protein 1)
- BTLA (B and T lymphocyte associated)
- KCNN3 (potassium calcium-activated channel subfamily N member 3)
- PCSK1N (proprotein convertase subtilisin/kexin type 1 inhibitor)
- SIX4 (SIX homeobox 4)
- CNNM1 (cyclin and CBS domain divalent metal cation transport mediator 1)
- TENM4 (teneurin transmembrane protein 4)
- GCOM1 (GCOM1, MYZAP-POLR2M combined locus)
- RMND5A (required for meiotic nuclear division 5 homolog A)
- CCDC136 (coiled-coil domain containing 136)
- TJP1 (tight junction protein 1)
- RIMKLA (ribosomal modification protein rimK like family member A)
- HDAC4 (histone deacetylase 4)
- GIGYF1 (GRB10 interacting GYF protein 1)
- MYLK4 (myosin light chain kinase family member 4)
- VASH2 (vasohibin 2)
- PPP1R3F (protein phosphatase 1 regulatory subunit 3F)
- PABIR1 (PP2A Aalpha (PPP2R1A) and B55A (PPP2R2A) interacting phosphatase regulator 1)
- EFNA5 (ephrin A5)
- UTP25 (UTP25 small subunit processome component)
- IRAG1 (inositol 1,4,5-triphosphate receptor associated 1)
- TFAP2A (transcription factor AP-2 alpha)
- FOXO4 (forkhead box O4)
- NACC1 (nucleus accumbens associated 1)
- DIP2C (DIP2 acetate--CoA ligase C (putative))
- NHLRC2 (NHL repeat containing 2)
- DLG1 (discs large MAGUK scaffold protein 1)
- DSEL (dermatan sulfate epimerase like)
- FOXP2 (forkhead box P2)
- APC (APC regulator of Wnt signaling pathway)
- PHF6 (PHD finger protein 6)
- SLC23A2 (solute carrier family 23 member 2)
- TMEM33 (transmembrane protein 33)
- FGFR1 (fibroblast growth factor receptor 1)
- VAMP2 (vesicle associated membrane protein 2)
- PHIP (PHIP subunit of CUL4-Ring ligase complex)
- IPO9 (importin 9)
- MICAL3 (microtubule associated monooxygenase, calponin and LIM domain containing 3)
- DENND5B (DENN domain containing 5B)
- KATNAL1 (katanin catalytic subunit A1 like 1)
- AMER1 (APC membrane recruitment protein 1)
- ZKSCAN8 (zinc finger with KRAB and SCAN domains 8)
- POU2F1 (POU class 2 homeobox 1)
- RC3H1 (ring finger and CCCH-type domains 1)
- AGFG1 (ArfGAP with FG repeats 1)
- UBN2 (ubinuclein 2)

Link: http://www.targetscan.org/cgi-bin/targetscan/vert_70/targetscan.cgi?mirg=hsa-miR-555
